# synpolydactyly

Organism: Xenopus tropicalis
Source: Alliance of Genome Resources disease annotations
Evidence codes: IEA electronic annotation

A syndactyly characterized by an increased number of digits; often a result of a mutation in the HOXD13 gene.

Associated genes (1):
- hoxd13 (homeobox D13): implicated via orthology, IEA based on HOXD13 (Hsa); IEA based on HOXD13 (Hsa), Hoxd13 (Mmu)

Identifier: DOID:0060242
Synonyms: syndactyly type 2
Parent terms: is a syndactyly
